Organism: Homo sapiens
Source: Harmonizome dataset HPA Cell Line Gene Expression Profiles
Set type: cell line
Association: gene-cell line associations by differential expression of gene across cell lines
Measurement: gene expression by RNA-seq

High expression (524):
POLR1G, MCF2, SNAPC1, ERCC2, NIPA2, IL11, DRC9, PSMD2, UAP1, CD274, ASB1, SH3BP5L, ACTG2, CDC20, PSMC3IP, FOXM1, MRPL33, RASA1, GTF2F2, CDH4, CLOCK, SMG6, DAPK3, RPP30, USP13,
ATP11C, PNO1, FXR1, EBNA1BP2, TUBGCP5, RRP9, NF2, NME6, JAG1, FBXO32, GOPC, EIF4A1, GPM6A, PMEPA1, IFRD1, C10orf88, RABGGTB, ADAM19, CGB3, SMURF2, MAP3K4, ABL2, MSTN, AATF, S1PR1,
DUSP7, CEP55, CDRT15P3, PRC1, PTHLH, UHMK1, BUB3, FBXO28, LAMP2, TENM2, NKX3-1, MYBBP1A, RPP14, NT5DC3, LCTL, POLR1E, ZNF699, ADAM21, MACF1, SEMA7A, NCAPG, RGMB, EHD4, EPHA3, SLC26A6,
CGB5, KIF23, TUBA1C, TATDN1, HIC1, CCDC50, FGF5, STC1, TTLL11, POP1, FNDC3A, ASPM, SENP3, USP14, POMGNT1, INSYN2B, KLHL21, TAGLN2, SPDL1, FGFRL1, SERPINE1, SACS, HAS2, NEDD4, FLOT1,
RAB3B, KIRREL3, SERAC1, ARHGDIA, FUCA2, WDR45B, CUL4B, DUSP12, TTC4, GPN1, PLAUR, BMAL2, PDE1C, RPF2, HS3ST3A1, PPWD1, ITGB1BP1, FZR1, FH, ASAP1, PLPP4, KPNA4, NSRP1, RARS1, MYH9,
BCAP29, HAUS2, GPR17, HBEGF, FERRY3, SSR3, PTTG1, RFC4, PGM2, PCDHGC5, MSANTD3, SPRYD7, CGB8, MLX, DIAPH3, SSX2IP, KRT86, ATG5, WNT5B, EIF5A2, NIPA1, COL6A3, PGAM4, POLM, MKI67,
SMC4, NSA2, KIF18A, MPDU1, PLAU, KRT81, PELO, LINC03124, CXCL3, GLIPR1, ERLIN1, MTRF1L, RRP15, ANLN, NDC80, PVR, MTAP, AIDA, THSD1, GADD45B, PTPN12, HUS1, TSR1, USP46, GFRA1,
UTP15, MYL12B, ADAMTS6, MAPKAP1, DCBLD2, ADAMTS4, KIF20B, TPM2, AMIGO3, SPHK1, EIF3I, RGS4, EXOC8, PSMC3, ITGAE, ACTL6A, FRYL, PTTG2, PHAX, KIF20A, UCN2, DENND11, PRKAR2A, NSD2, LENG1,
NCOR2, IFFO2, NCEH1, OCIAD2, APBB2, HYI, ZNF365, ARPC5, POU3F2, SMURF1, GNA12, DEPDC1, SERPINA3, EPB41L3, HARS1, CREB3L1, DIRAS3, ZRANB1, PFKFB4, MSH3, CAPRIN2, ECT2, ATRIP, ACTG1, NCAPG2,
NPLOC4, TTC14, PCDHGA9, NBPF8, VCAN, PODXL, DEGS1, CTDNEP1, ARHGEF26, EGF, CGB1, ILDR2, CCN1, ALG14, AHCTF1, TRAF1, RRP12, MBD3, SLAIN2, THOP1, COL14A1, SNRNP27, PFDN2, EPHB2, TTC13,
UBE2S, LYPD1, SOX2, BAG3, IMPDH2, GLIS3, UBA3, FXR2, MCTS1, PBX3, QSER1, TPRKB, MYO19, COL7A1, EPHB1, CAPS, SGCB, EIF4G1, CENPF, STOML1, IFRD2, SAP30BP, CFAP58, TLCD3A, RTN4,
ACTN4, ANKRD1, LCORL, MAP7D1, RFT1, OPN1SW, RNF4, HJURP, RAB12, NCLN, AP2M1, ADAMTSL1, CHST3, SLC46A3, PMAIP1, DKK3, MARCHF5, HOXD10, DNM3, ZMYM1, BAG2, CEP57L1, MYLK2, FGF1, TXLNA,
DERL2, ZNF83, EEF1AKMT2, MICA, NRP2, DPYD, RAB32, ALG13, TMEM11, PIGG, ZNF583, HS3ST3B1, SRF, RBM34, DPP9, HSP90AA1, FRMD5, NBPF9, DEMA1, TACC3, INHBA, PDCD5, KIF18B, CCN2, RBM7,
CCDC80, BTF3, PSMC5, ABCC9, AKAP12, MOXD1, ENOX2, FJX1, C1QL1, G3BP1, CDC26, IGF2R, HGS, SLC30A6, PIMREG, NEK2, FLNA, CLGN, NUF2, E2F7, SPRTN, PCDH10, NOC3L, COL8A1, MSTO1,
NME7, IRAK1, PABIR2, NTN1, COLGALT2, PRR11, GTF2A2, PSMD12, TUBB6, EIF3M, KCNMA1, MAP7D3, POC1A, PPARD, FEZ2, CGB2, THG1L, CGB7, DNAJC25-GNG10, PLOD2, AURKB, XDH, KIFBP, PSMD6, USP40,
YKT6, DNER, GFPT2, AP4E1, CALM2, YES1, NLE1, RRP36, ARHGAP18, DEK, SLIT2, MICAL3, TPST1, ZCCHC4, ABRAXAS2, TTK, RRM2, TMEM158, AXL, WRAP53, CCNB1, LANCL2, CTPS1, CDCA4, FAM50A,
YIPF6, MYO7B, RECQL, PCGF6, VDAC1, GNA11, RAP2C, C1QTNF2, PGAM1, NTM, HTR7, DNAJB1, POLR3A, STIL, PSTK, ERBIN, IPO7, MTREX, TUFT1, TLN2, TM9SF3, EIF5AL1, METTL4, CENPN, AMIGO2,
TSC22D2, TIPIN, FIBCD1, SRPX, ZDHHC16, DR1, GABPB1, TPMT, RNF180, IQCJ-SCHIP1, EIF2AK2, CDK1, NOL6, NT5E, ZNF585A, TACR1, TCF19, BTN2A1, EIF3A, AURKA, OCRL, LTBP2, CLN6, CDC50A, HEATR1,
ACTN1, TAB2, RC3H2, MAPK9, ESF1, MEA1, PBK, NEGR1, SLC25A52, RPF1, TIMM22, DHX36, LAYN, GNB3, TMED7-TICAM2, ERF, EDIL3, FBXO5, PDCD1LG2, MGP, ELOVL1, ZWILCH, CEP170, KIF14, CAMSAP2,
GNPDA2, KDR, MELK, OVCA2, TOMM40, EPB41L2, TSPAN7, PAK1IP1, ITPRIP, TNC, PTTG1IP, MARCKS, SPEG, UTP11, RARB, GEMIN4, TEX261, HDGFL3, NUSAP1, ZNF576, LRRFIP2, ATG7, PRKAB2, IKBKG, SACK1D,
NEXN, SGO1, GCLM, UNC5C, WSB2, C1GALT1C1, YWHAQ, PSMC1, TMEM181, COMMD8, EOLA2, NEK4, MYBL1, HGH1, UQCRC1, ADAM12, LINC01551, COPRS, ZSCAN20, GOLT1B, EIF2A, IL12A, IL13RA2, ST6GALNAC5

Low expression (696):
ZNF747, SH3BP1, H4C11, GALT, CATSPERG, H4C12, IL11RA, MIF, CHCHD10, RCCD1, LMF2, NMRAL1, RMI2, PLA2G6, CPPED1, SLC29A3, LDHA, ACRV1, ZDHHC11, PIK3C2B, STKLD1, TTLL9, ENKD1, ITGB7, ZDHHC11B,
PPFIA3, HNRNPH2, ACTMAP, ADAMTS13, FAM241A, MACROD1, NUDT8, NAAA, TKFC, NAT1, FOXP3, KRABD5, NLGN3, APOBEC3A, TMEM135, CYSRT1, SLC27A3, ABAT, APIP, CHEK2, PLCD1, PRDX5, TIMM10B, STAT2, GNL1,
DENND3, EPHB6, C1QL3, CARMIL3, ANO9, SARDH, BCAS1, BAIAP2L2, STAG3, CTDSP2, C12orf76, PAN2, NINL, PCMTD2, RNF208, OGT, NEK8, NCOA2, MMACHC, TBC1D10C, AVIL, CASTOR1, EHBP1L1, STAT6, PTK2B,
ELF2, ZMYM2, MCF2L, LRRC56, ECH1, VMA22, B3GNT4, PTPRCAP, MAST3, ACSF2, ENOSF1, AP1G2, ZNF385C, MED12, KANSL1, TRIM66, C2, BAZ2A, MTHFR, BATF2, GRIN2D, LY6G5C, TMEM52, DNAAF1, LMTK3,
GCSAM, NIBAN3, NFATC4, EML2, YPEL3, IQSEC1, TMEM216, TCEANC, LIPT1, ZNF329, TMEM258, MROH8, CACFD1, RAB4B, NRDE2, PTER, RNF207, EBAG9, ZNF296, YPEL2, ARHGAP44, PTPN6, DUSP28, SLC35E2B, SLC35E2A,
PGAP2, TBX6, TAB1, HOMEZ, BOLA1, LMBR1L, SNAI3, SLX4IP, TMCO6, TOM1, WDR59, KLHDC2, GCC2, RAB5B, ZNF695, KAT8, RAB3D, FOXO4, WDR97, BLOC1S1, INSIG2, PCF11, FAM217B, TRAPPC6A, CLCN6,
SRCIN1, PCSK4, ZFC3H1, CERS4, PEAK3, RASGEF1B, C8orf44-SGK3, PRODH, CDH26, AMN, AK7, VWA5A, RNF149, ZGLP1, PDCD4, AP5M1, SEPHS2, TEC, MIR1199, QPRT, ALDH6A1, LMF1, H2BC5, RAB9A, SIRT3,
KCND1, RHOF, ZNF740, TBC1D15, BMF, RNF170, GEMIN8, ZNF425, SIGIRR, EAPP, ATIC, APOBEC3D, ATP6V1A, SIPA1, GCHFR, CCDC78, MAPK3, NF1, VSIG10L, CCDC157, CDIN1, CHKB-CPT1B, LYSMD4, ATP9B, GSTZ1,
THEMIS2, RAB33B, ARHGAP45, KAT5, ZNF821, CARF, IGF2, CHKA, SAXO4, LY6E, ATXN3, CES3, BTG2, SUDS3, LRTOMT, PLA2G4B, ATG9B, SLC25A34, GATD3, SLC27A2, CHAD, SLC39A5, ACP3, JPH4, RSPH14,
ANGPTL4, LGALS4, MCTP2, DNAJB13, LRRC3, ZNF467, TNFSF9, UNC93B1, ZNF785, SIGMAR1, ACTR1B, NUDT17, TLR9, BBS2, OFD1, TRAPPC2, SYCP2, RAD9A, UNC13A, MOAP1, CD72, ZNF33A, SLC11A1, THAP9, ATF7IP2,
ATP8A1, SDR39U1, IFT140, SEMA3G, KMT5C, CCDC183, TP53I11, IGBP1, ZCWPW1, FCHSD2, MCEE, CTDSP1, ARHGAP4, COX18, PRRT1, ARID4A, ATP5MJ, N4BP1, C11orf71, ISCU, IQCN, BRME1, PIK3IP1, BKGD, ZNF233,
WDPCP, PNRC1, PAOX, SREBF2, RNF141, TMEM102, TMEM143, SMARCC2, PSKH1, KRIT1, ZNF395, CPT1B, SNX1, CARNS1, UBXN4, PCCB, HBP1, DDB1, SLC29A2, MNT, BTBD2, CNOT11, BCL2L15, KDM6A, XYLB,
IL18BP, WDR45, CAMKK2, VAMP5, VPS35L, MIA2, MYO15B, PEX1, DDN, SLC11A2, THEM6, MGMT, RSPH1, HEATR4, MYO1A, CUX2, SLC6A16, ACVRL1, GRIN1, FNDC10, GGT5, RYR1, TNS4, FUOM, YBX2,
LAMC3, PLXDC2, IRAG1, GRIN3B, BANK1, SLC16A8, CDH23, SLC50A1, CDIP1, SLC12A6, TRAFD1, BBS4, XBP1, PBLD, CYP1A1, NHLH1, PLIN2, TMC8, USP30, IFITM1, HLA-DMA, CALCOCO1, ACVR1B, CAMKMT, FMO5,
PIGV, MAP3K8, IFNAR2, SUSD1, MON2, TMEM116, N4BP3, KDM5C, C5AR1, TM7SF2, KLHL24, PAIP2, JUND, PRR5, CYBA, FRMD8, AIP, ARF3, RPS6KL1, ANGEL1, H2AC18, CCNG2, DENND6B, H2BC12, RALGDS,
RIBC1, AMPD3, CPT2, FBXL19, FCHO1, TRPM4, TMEM164, IZUMO4, COX5B, RINL, BRWD1, NR1H3, CDK2AP2, PLEKHG4, TMEM131, FAM117B, DCHS1, ZNF846, SLC2A11, RAB7A, CAPN1, PPM1M, CIMIP2A, UBN2, PFKL,
RPP25L, PHF8, ISCA2, CD27, WBP1, MMP23B, PHKB, RAB11FIP1, SLC39A4, PTGES, ZMYM3, ZNF276, RHCE, LRRK1, IFT27, ATP6V1G2, H2BC21, SNX29, TARS3, ARHGEF19, VPS16, VRK2, SH2D6, MYL11, PACSIN1,
B3GNT7, COCH, SACK1E, INHBC, GPAT2, VIPR1, P2RY2, RPL3L, ANGPTL2, ZC3HAV1L, KANK3, LILRB3, TSLIG2, MARS1, GRAMD4, FAM78A, NIPBL, CRY2, ALDH1A2, TEP1, CREBRF, PPP1CA, OPRL1, SNN, HDAC6,
EPOP, CARHSP1, PYM1, ACRBP, BLCAP, GRIPAP1, RBM4, TCP11L2, HMGCS1, OGFOD2, PSPN, ZFYVE1, ERG28, MVD, MOB3B, ZNF646, LHPP, ATP6V0D1, SEPTIN6, DOK4, STXBP2, PNRC2, NCK1, BSCL2, BCAS3,
RNF10, CES2, HDAC8, DOCK8, NNT, RFPL3S, CASP10, LDAF1, TMEM50B, PFDN5, DNAJC14, H2AC19, COG7, HSD17B8, MLYCD, LIPT2, SARAF, SLC5A3, CEP72, USP27X, SPTLC2, VIPAS39, TSPYL2, ASMTL, SLC37A1,
TMEM139, MSRB1, TNFRSF10A, ZC4H2, GJD3, MEN1, SLC12A7, CAPG, OBSCN, ANPEP, SLC38A7, AKAP3, PRUNE1, COX8A, SYVN1, DDI2, CNOT2, COA5, PGGHG, ZNF513, PRXL2A, HADH, ZBTB32, ESPNL, KCNN1,
RTBDN, LXN, ABLIM2, BCL11B, USHBP1, PNPLA3, C22orf15, FOXP2, FOXH1, GADD45G, NUP210L, CYP4F3, MAP3K15, ASB2, SULT1A3, ZBTB1, CA11, DDX17, CCDC91, CIRSR, PRELID3B, GPC2, LPCAT3, SPSB3, ADA,
DGKE, NETO2, ZER1, SNAI1, NEK9, GGA1, MUC6, CLASP1, FAM76A, DCTN2, VSIR, APOBR, CCS, UBXN1, GLS2, SYNGAP1, CFAP68, GALNT12, MBTPS1, PPP1R3D, NXT2, TBC1D17, OSBP, KCNQ4, MTMR3,
BET1L, SLC25A45, ALDH2, ANKRD46, STRN3, PPP1R12B, TUT1, ZNF688, PCIF1, RNF125, ATOSA, ARID3A, PARP16, ZFPL1, SURF1, PPP1R3E, SEMA4A, GORASP2, EFNA3, EXOC3L1, ATXN7L3B, LAMTOR4, MXI1, TBC1D7, GET1,
ASAH1, APH1B, KLF13, MAP4K1, CDKN2C, LRSAM1, PROZ, SPAG4, DORIP1, REEP6, H4C9, SLX1B, PCYOX1L, RBL2, FDFT1, GSKIP, ATXN10, TMEM186, SCRN2, TPRA1, HOOK2, IFITM2, RAB6A, DIP2A, MARF1,
MAX, LETMD1, FIBP, ZNF397, SYNGR1, EIF4B, WBP2, DLX4, MATCAP1, KCTD18, BDH2, TIGD1, KLC4, TXN2, SLC38A2, NDUFV1, ASB8, LPIN3, FAF1, TBL1X, DYM, NICN1, MRPL44, RHBDD3, YAF2,
F10, FBXL22, RAB40C, ABCA7, PIP4P1, MARK2, SLX1A, ARRB1, F11R, PIP5K1B, TAF1L, JADE3, MAMDC4, CLCN5, CIITA, BSN, ZBTB26, EXOC3-AS1, FLT4, SLC34A3, NAALADL1, ZBTB7C, CPAMD8, DLX3, PALMD,
DNAH2, ALOX5, SALL4, APOA1, GP6, LILRA6, TLR2, EXTL1, SYT17, MIR9-1HG, IGLON5, PRSS16, GPR37, PPP1R1C, GPR157, ZNF782, MPV17L, SLC60A1, GSTM1, H2AC7, CLTRN

Set: u251mg
Human glioma cell line. Morphology: glial; Species: human; Tumor: glioma. (BRENDA Tissue and Enzyme Source Ontology, BTO_0002035)
